# Distal fifth finger symphalangism

Organism: Homo sapiens
Source: Human Phenotype Ontology gene annotations

Fusion of the terminal/distal and middle phalanges of the 5th finger.

Genes with this phenotype in their diseases (1):
- TFAP2B (transcription factor AP-2 beta): Char syndrome (OMIM:169100)

Identifier: HP:0009244
Synonyms: Fifth finger distal interphalangeal joint symphalangism; Fused end and middle bones of little finger; Fused end and middle bones of pinkie finger; Fused end and middle bones of pinky finger; Symphalangism of the distal and middle phalanges of the 5th finger; Symphalangism of the terminal and middle phalanges of the 5th finger
Parent terms: is a Distal finger symphalangism; is a Fifth finger symphalangism; is a Abnormality of the distal phalanx of the 5th finger
